Transcription factor: SP6 (Sp6 transcription factor)
Species: Homo sapiens
Database: ChEA3 tissue library, hematopoietic
Content: genes co-expressed with the factor in samples of this tissue

Co-expressed genes (300):
PRTG, PODXL, EVX1, SLCO2A1, LIN28A, SALL1, CLDN6, SHISA6, DIO3, SOX17, KRT8, HAND1, SP5, FBN2, BAMBI, SFRP2, ACTC1, NKX1-2, CST1, ITLN2, FLRT3, FTH1P2, RPRM, COL11A1, OR7E101P,
APLNR, BMP4, LRRN1, HAPLN1, CST2, KRT18, MYL7, MATN3, KRT16P2, KRT16P1, SPRY4, SYTL5, GJA1, FREM2, TENM3, COL4A6, CCKBR, LHX1, CFC1B, FTH1P15, IRS4, OR5H5P, ZIC3, ARHGAP40, KRT16P3,
CDX2, NTS, ISM1, NES, COL26A1, TEAD2, PITX2, CST4, ALPK3, TBXT, SLC39A2, LYPD6, RSPO2, LIN28B, GATA4, PEG10, ANO4, MAGEB17, CFC1, PRR9, CACNA2D2, IGF2BP1, FSCN1, TRABD2B, ANKRD1,
VANGL2, GPR37, MMP15, GLI3, GPRC5B, GATA6, FLT1, CGNL1, EFS, EMX1, SHISA3, SLC7A8, RP11-40A7.2, AFDN, FLNC, VSTM2B, RP11-359E7.3, CAMSAP3, SIPA1L2, RHOBTB3, MYO3A, KLHL4, FBN3, KRT8P36, RCOR2,
FBLN2, CNTNAP2, LAMA1, MSX2, CALCR, COL18A1, GSTA2, CDH2, NLGN4X, HAS2, PWWP3B, WLS, FRAS1, BMP2, FGF19, DAB2IP, SERPINH1, TUBB2B, RSPO3, SOX9, RAB15, PMP22, HEY2, COL5A2, ADAMTS12,
P3H2, MCHR1, KDR, DAG1, ITGAV, COL4A1, CDH11, NXPH2, CRIPTO, MDK, SMAD6, OR7E105P, HCN4, GJA5, ART5, TEAD1, SCD, KB-1269D1.8, RBM24, MAP1B, DSP, IGSF3, ARHGEF16, SEPTIN10, COL5A1,
E2F6P1, NRK, EPHA2, AMOTL2, BMPER, CYP26A1, NUAK1, FBXL7, GRID2, FOXA2, FZD7, FIGNL2, KITLG, ZIC2, PCDHA12, EPS8L2, OR7E103P, SC5D, TMEM88, LEFTY2, FIBIN, NOTUM, ATP12A, DGKK, CTD-2537I9.19,
ADORA1, RP5-901A4.4, ALG1L7P, ITGB1, TNC, OR52A1, BMP10, ACE2, DOK4, ADGRL2, HYOU1, PCDH10, FAM184A, PCDH7, ERICH2, ST6GALNAC3, SP8, DLG5, HMGA1P1, DISP3, TFAP2A, COL4A2, NAP1L1P1, HMGA1, FBXO2,
SGCG, PCDHA11, MYRF, CRB2, PCGF2, SEMA6A, HEPH, GPC4, FERMT2, CRABP2, PCDHGB7, PTMS, NRP2, HSPB8, LOC102724560, PLCG1, RASSF10, RP11-805F19.4, LGR4, ROR2, TUBB2A, ZNF423, PTPRG, SLC2A3, OLFM2,
CLDN34, LRIG3, TNNC1, LINGO1, SNPH, PACSIN3, SMTNL2, PCDHGC4, MYOCD, SMARCA1, PERP, RP11-746P2.3, PCDH1, CAP2, EPB41L2, NLGN2, PTPRU, B4GALNT4, FGF10, ADRA2C, SH3PXD2B, KRT19P1, CTC-360G5.8, RBPMS2, CD276,
ADAMTS19, PTPN21, IL17RD, TRPA1, PRSS35, DBN1, GRB7, TMEM54, SLC7A5, GPC6, GRP, EFNB2, KRT18P28, ARHGAP39, EOMES, ETV4, KRT8P37, CELSR2, SLC6A6, KRT19, UBE2SP1, MAGEA9B, HOXB9, SMIM10L2B, GLRA4,
TFAP2C, GOLGA2P7, ARHGAP42, TGFB2, RP13-77O11.8, SSX15P, PRIMA1, MARCKSL1, TRIM71, LRRN4, SLC7A3, DMRTA2, COL13A1, GAL, FGFR3, PDIA4, MSANTD3-TMEFF1, APP, CDC42BPB, DAB1, LDB2, CTXN1, OPLAH, MYH10, PALM3
